Organism: Homo sapiens
Source: GenCC gene-disease validity submissions

Genes (1):
- PIK3R1 (phosphoinositide-3-kinase regulatory subunit 1): limited (autosomal recessive, Ambry Genetics); limited (autosomal recessive, ClinGen) PMID:7705412 PMID:9888855; strong (autosomal recessive, Labcorp Genetics (formerly Invitae)) PMID:22351933; strong (autosomal recessive, G2P) PMID:22351933 PMID:29178053

Disease: agammaglobulinemia 7, autosomal recessive
Identifier: MONDO:0014083
